GR-ST (part 2 of 2)
Homo sapiens, Harmonizome dataset COSMIC Cell Line Gene Mutation Profiles

A immortal human blood cell line cell that has the characteristics: RCB1181 ST cells transformed with human G-CSF receptor cDNA. Responds to G-CSF. (Cell Line Ontology, CLO_0050981)

Set type: cell line
Association: gene-cell line associations by mutation of gene in cell line
Measurement: gene mutation by data aggregation

Genes, continued:
DSCAM, BCO1, MAGEE1, TBX1, HLA-DOA, FGD4, TNC, TAF6, LAMB3, MAGED2, TACC3, ASH2L, PTPRB, KIF4A, MYH4, RNF212, IVNS1ABP, RAB3IL1, WASL, DAXX, SLCO6A1, RAPGEF1, TGM4, PSD2, SON,
RBM15, APOB, LRIT2, STEAP4, ASB2, IL36R, NAGLU, NGDN, ANO7, RFTN1, NBPF10, EXT2, TMEM98, ACOT8, CES4A, PCNT, CELSR3, ARSD, HLA-F, ANKRD37, ZNF724, ELOA2, ZFHX4, CLPB, PCM1,
SPATA21, NFASC, ZNF518B, ROCK2, CNTRL, APOBEC3A, DEPDC1B, PHLPP1, PRKAG1, ABTB2, KLHL3, GOLGB1, PABPC4, AMMECR1, CCDC144CP, NLRP5, PPP1R16A, COBL, CIZ1, CNTNAP5, CYP11B2, ACSL4, NDUFA10, RIN1, ANKFY1,
NEB, TERF1, CRIM1, MCM5, DELE1, SORCS3, CHRM3, CGN, RORA, FGF5, GZMB, GMIP, PATJ, CTSK, CDK16, TCN2, SLC4A3, LFNG, PHRF1, DOLPP1, GNAZ, PIBF1, TRPV4, PRKN, CYP26C1,
GNAS, RHBDF1, PTN, ANXA10, MYO15A, KCND3, SREK1, BRINP2, SRRT, KCNB2, DPYD, CALCRL, HMGN2, TMEM184A, TNFRSF1B, SLC24A5, ZNF257, ADAMTS6, HAL, UTRN, KIAA0753, CRTC1, INPP1, REPS1, CHRDL2,
BAIAP3, NDUFB1, CDK12, PDZD8, SIX3, CACNG7, PCDH18, MYH11, ATP8A1, ZBTB18, SLC1A7, APCDD1L, KLK15, SMC5, LINGO4, ABCC9, MYORG, NTRK2, MGAM, CENATAC, SYNE1, RHOT2, KDM4B, TUBG1, CDK5,
MAP7, MOB3C, SYPL1, OR51Q1, PLP2, SLC35A5, KANK2, ZC2HC1A, SNX33, CEP131, ATOH7, CACNA1D, DLK1, HHIP, EXPH5, ZNF91, REG1A, SOAT2, HOXC11, ZNF644, MEIS3, SCN11A, LRFN2, LOX, SYCP1,
SLC7A7, ZNF610, ABCB4, CHRNB3, OR4A5, AMIGO3, KHSRP, BCL7C, CLCN1, ROS1, NR0B1, TFIP11, ARL16, KLHDC1, ZCWPW1, PRR15, IGF2BP3, DPEP1, TMOD1, MAPKAPK5, UGT1A3, CIMIP4, OR4Q3, PROCA1, HLF,
COL7A1, GNA14, INVS, ZBTB7B, AGL, ABCC2, THEM5, UBE4B, ROBO2, OR3A1, HUWE1, BLTP2, EPN2, TTC3, STAG1, ADGRB2, OR9I1, CYP51A1, SLC16A14, KCTD15, KCNK6, C8G, NUP188, ADGRB1, CDCP1,
RUNX1T1, MLH1, METTL22, GLYAT, GRIK2, PTPN14, NR1I2, CDC42BPG, DHX37, RIMKLA, PCDHGB6, RNF123, SCAF4, SWT1, MEGF6, ZNF608, KLF2, ZNF140, CNTN5, ELFN2, CBX8, DOHH, DENND4B, CTNNBL1, AGPAT5,
C5AR1, NAP1L6P, PLA2G2E, AASDHPPT, RABGAP1, PIK3R4, AKAP6, SIRPA, CREBBP, KDM1A, ADAMTS1, GPR156, WASF3, CHI3L2, THSD7B, TRIM33, COPE, NCOA6, STX8, KIF21A, PCDHA1, NUDC, TNFSF12, RBM12B, TRAPPC12,
NUDCD1, ZMYND15, GLG1, GLUL, PPIP5K2, ANKRD24, PTK2B, EMP1, DGKH, POLR2E, FBXW11, LHFPL5, SERPINB2, LZTR1, PPP2R2A, HADHA, RANBP3, MYH7B, SLC25A34, RARG, XKR4, SLC8A3, PCLO, NR3C2, HTRA3,
KCNIP2, IFIH1, CPNE9, IRX2, RYBP, SPATA8, TRIM38, NEURL4, BCHE, DMTN, P2RX7, ZNF672, INTS4, NRP2, SLC35E3, GAREM2, DYNC2H1, PRKCZ, NPSR1, WIPI2, ABCC11, L3MBTL3, MTM1, MUC3A, TNFRSF13B,
PPP4C, FAM171A1, EN2, PHF21B, TOB1, CYP7B1, ACACB, DTNBP1, MUC5B, ADORA2A, LRRK1, BRIP1, EEPD1, ZNF317, FAM110B, PPP1R3C, MTMR4, RBAK, IL13RA2, KDM2A, ACVR1C, AQP4, MRAS, JARID2, PCDH1,
TAGAP, SOX5, NUDT11, SHISAL1, GSE1, TTC21B, IFI27L2, SORCS1, LPCAT4, GALNT10, TUB, TTLL12, DPPA4, TNNT2, NOTCH2, CELSR1, ASPM, PRAG1, LSM14B, KCNK3, CD14, HFE, OPLAH, BBS9, PKD1L2,
THSD7A, PI4KA, CALR3, NR6A1, LTBP3, DLK2, PMF1, ZDBF2, DIP2C, PLIN4, GALNT18, ZNF536, ZBTB8A, ARHGAP33, BICD1, TOR1AIP2, PKHD1L1, SPEG, BAHCC1, CNOT3, DMXL2, PDIA4, RPL11, UBQLNL, WFS1,
SEMA3A, NHLRC3, SLC26A2, DNMT1, MYO16, RALBP1, SHARPIN, KLF4, MYO1B, OTOF, ZNF415, IFT38, SAMD9L, NCOR2, DCAF8, SOST, TFAP2B, BCAN, MAS1, SEC61A1, RB1CC1, KLHL14, SLC12A7, MTMR2, DPPA3,
COL5A1, PHLDA2, TMEM63B, ST8SIA2, PRICKLE2, PPID, FGD3, WRN, FAM50B, ZNF197, KDELR2, FMNL2, BDP1, OCA2, MTOR, DPY19L3, ERBB2, FAT4, UBE2SP2, FZD1, METTL17, ZYG11B, SNAI2, PIWIL4, COLEC11,
JMJD4, RARB, USP45, ABCG5, UAP1, MON1A, CPA1, NKX6-2, OR13H1, MYO1F, GLI2, ZNF286A, AHNAK2, OR7D4, ACKR5, FCHSD1, LINGO1, COG4, RELN, PTBP1, M6PR, DGKD, RSPO3, SLC2A9, LRIT1,
SMS, CANT1, PRRC2A, MCF2L2, SCAND3, SDK2, STOX1, SLC35F5, CBY2, YLPM1, TOP2A, TIPARP, ASXL2, ZNF440, PRTG, ASB18, TTC39A, ABCD3, DBX1, STAM, RAB40AL, UNKL, COL5A3, N4BP2, IGSF9,
ULK1, ZFHX3, HSPA1L, LMTK1, EXOSC7, PHIP, DCLK1, LHX4, DSG4, AMER1, ZNF90, STRC, NT5E, SRPRA, UGT2B15, MMP14, POLR2B, CAPN15, PPP5C, OR4D9, AGER, TRIM16, RASGRP1, LRRTM4, DISP1,
SHC2, OSBPL7, RLBP1, COLEC10, ZSCAN22, MAOB, ISG20L2, ZNF564, MYBPC3, KLK9, MLANA, SHCBP1, CARD11, CXCR2, PAX4, SLC9A6, FHIP2A, TULP1, RYR1, BET1, TENM2, PTPRF, PDE3A, CREM, AVL9,
ARHGEF1, LSS, ORM1, OR4C6, CUL1, RASAL2, ZNF710, LSP1, LAMC1, GIMAP8, ACAP1, GPR161, ELK3, ABHD17A, NBEAL1, GRIA2, YTHDC1, DBX2, SRCAP, TMC5, KLRG1, CUL2, SCGN, NDRG2, KDM1B,
TTYH2, MET, MICALL2, WDR33, ZNF101, CA4, CPB1, KIT, TRIM66, CLK3, MYH1, ZNF628, PRDM15, SEMA3D, ZNF816, ITGB5, ADAM11, CAMK2D, LGI2, RBM25, TECTA, CEBPD, PIAS2, WNK1, RAD54L,
CPXM2, PLXNA1, HOOK3, ANKFN1, PPAN-P2RY11, SCN9A, NEMF, SCAF1, HOXC13, SUCLA2, SPANXN2, NPTN, COMMD4, SOX15, S100A2, ARHGEF18, LRP2BP, ABCA7, DHTKD1, UTP20, MXD4, RASGRF1, MATN4, MTRF1, ABCA4,
SH3PXD2A, RNF170, SALL2, POLE, TTC28, SCNN1B, ZNF792, OXCT1, MRAP2, ELN, MGA, HYDIN, KIAA1671, NUP160, SPAG4, ZNF304, ZFYVE21, IFI35, OPHN1, BRWD3, RNF157, ZNF106, GUSB, FHOD3, PTPRS,
AASDH, STK31, ASTL, MBD6, CEP162, GRK7, CLDN16, DNMT3B, PARVA, LRRC1, CNTN4, KCNQ3, PRPF40B, ARHGAP31, RNGTT, GAB4, STOX2, GTF3C1, DSG3, CHTF18, RGL1, TRIOBP, GPR39, TENT4A, PRLHR,
NDN, FMN2, ADGRB3, ESX1, EVX2, RAB3GAP2, JAG1, FXYD2, VEPH1, ZNF587, LRCH4, APOA1, ANK1, ZDHHC14, NCKAP1, MINPP1, FZD8, CNOT1, SLC9A8, SLC46A3, STARD9, NFATC3, GALNT8, TENT2, KCNAB2,
BAZ2B, NLRP3, FAM81A, CDAN1, TLN1, NRXN1, PSMD11, DOCK1, GFRA2, STAMBPL1, RAB3A, FASN, RHBDF2, KBTBD12, SLC25A45, RGS12, HAS1, ZNF526, ZNF573, SLC7A14, AGAP6, INPP4A, KANK4, SETX, ASAP2,
ARHGEF33, FGD5, WWC1, PRIM2, CIITA, ASB16, SND1, MATCAP1, FABP6, TMPRSS11B, DACT2, ABHD14A, PPAN, MCF2L, GTF2IRD2, ENGASE, PICK1, ZBTB7C, ENTPD2, ZNF99, CEP89, ADAM28, PROM2, TBC1D2, TOMM70,
TPR, CBLB, SLC5A9, LCE2B, KCNA1, SMARCAD1, CLUH, ODAM, ZHX3, PSMC5, ACADS, GDF6, ASIC1, PSG1, GDAP2, MYH6, MYH7, TNFRSF10A, OR4D6, PSMC6, GALNT15, TUBB8, SLC2A14, CTNNA3, FES,
SLC11A1, PRUNE2, MCAM, CDS1, VCX2, NDRG1, CTTNBP2, ZNF22, ZNF879, NIN, PCDHGA6, PDE7B, CASC3, MYCBP2, TIPRL, EPHA1, LMX1A, ABCA2, POM121C, CYP27B1, PDE1B, RBM22, JPH2, ATP1A4, KIF26B,
RABL6, CDC42BPB, USP35, CNGB3, PLXNA4, ANKRD36C, GOLGA5, PELP1, CNGA4, NPHS1, KLHL29, WNT6, MBD2, CRACD, AKAP9, NEUROG3, NME7, PCGF2, GPATCH1, SLC35D3, WDR47, FAM8A1, ITPR2, SLC2A5, TMPRSS4,
RASL11B, TRIM59, TMEM130, GAK, ERBB4, TTC7B, PHKB, MCTP2, FEM1C, DCHS2, TINF2, YY2, TLR9, PSPC1, POLN, IPPK, ANXA7, PGBD5, NEFM, PLVAP, XYLT1, RDM1, THAP12, REV3L, CNTNAP1,
LRRC37A3, TXLNB, STIP1, CSTF2T, MYO10, CLSTN3, PCDHGC3, RNH1, TACSTD2, TNFRSF11A, NUAK1, DIP2A, WRAP73, ASCC3, SP7, TSHZ1, HMGXB3, ERCC3, IL16, PKNOX2, USP29, CCDC74A, SLC35F1, STEAP1B, NR2F1,
LCN1, UGT2B7, TSGA10, SSTR1, MRPS10, ATP6V0B, ATP13A3, IGSF3, GP1BA, SNAPC4, ACTA1, USH2A, DOCK5, TMEM106B, NUP133, EDEM3, ANO6, RASA3, CGAS, KRT36, ACSS3, NOB1, MED7, ACLY, CDC42BPA,
CHP2, FUT5, SYNE3, MON2, USP26, PNP, RAPH1, NANOGNB, MYO9A, MSH2, ZNF33B, OR4A16, CDC6, MEX3D, LMO7, TRIP12, EPB41L4B, PRCD, MED23, HSPA12A, LYPLA1, SCARB1, PIGA, SYTL2, SLC14A2,
TMPO, ZNF558, ST8SIA1, SMC2, AK9, SLC38A5, LSR, TUBA3C, FERMT3, FTO, PCDHB18P, MPP7, KLHL4, LRRC71, TMEM62, PUS7L, LYPD5, METTL4, BLZF1, SNTG1, CFH, SSTR4, INTS2, CDK5R2, SLC38A11,
OR5AC2, WDR24, NR2C1, VPS13B, ZNF700, RELCH, TRIM63, DGCR8, WASF1, BLTP3B, FAM47A, MEP1A, ARHGEF10, ASZ1, ANKRD31, DNM2, CSNK1A1L, ESRRG, ZNF618, SMARCD3, GPR137B, CASP8, MDN1, BCL11B, CLNS1A,
STXBP3, ZNF70, KIAA1549, GNAT3, PLEKHG2, SRSF4, ZNF627, OGDH, KNTC1, WTIP, GPR34, DDI2, TECPR1, ANKRD30A, GABRR1, MOGAT3, ANO1, POLR3A, QPCT, NLGN4X, NHSL1, ZNF541, ADAD2, SLC13A4, PTPRM,
CNTLN, SBNO2, TBK1, FBXO25, BLTP1, RALYL, PHF3, MNX1, ALX1, GON4L, ZSWIM3, ACOX1, SLC47A1, SLC27A6, TRIM8, CCDC61, ZNF320, NAV3, CEP78, TADA3, SLC25A26, OR10Z1, RMI1, SHISA9, FLNC,
TMEM106A, NAT8, ATP9A, DCAF12L1, CDC7, GLI3, ZBTB20, TPTE, METTL23, ADAMTS9, PDHA1, EPS15, ETFDH, LEPR, COL6A1, USP42, GATAD2B, IKBKE, NETO1, RBBP7, CSF3R, BAX, THRB, CNNM1, SLC5A8,
CCPG1, DCAF10, PPWD1, TRPV2, FHOD1, EPC1, RNF186, CLASRP, NINL, MDP1, GPRC5C, KIFC2, SERPINA6, EFHC1, PGR, TARS1, HECA, CAVIN2, NCKAP1L, TRMT5, CLEC16A, DHX29, SKOR1, NEK11, COG1,
MCF2, COQ8B, ADGRV1, MN1, SORBS3, NFATC4, USF3, ALMS1, MYH8, PRR22, CEP120, SRRM4, XRCC1, ARPC1A, N4BP1, TEX2, ARHGEF38, CASP5, SOCS6, GLYATL1, UGGT1, TRHDE, RBFA, HS6ST2, KCNJ2,
GAL3ST1, MYBPC2, ZFAND3, ZNF28, SIN3B, PTPRG, CDH20, ESRRB, GBX1, DDX11, JMJD7-PLA2G4B, CCNB3, MYO5B, REM1, MMP17, EPHB3, PTPRT, SMG1, PRPS2, GANAB, SRSF1, CFAP46, MEIS1, SPEM1, VPS13D,
MUC16, GRIK4, H2AC11, PBX2, SNX25, H2AC20, SIX6, JAM2, IKBKB, CDSN, DUOX1, SFSWAP, HSH2D, DMGDH, PLAG1, ATRN, FAM110C, USP13, PFKL, PGBD2, RNF25, DMP1, MYLK2, GCC1, CUBN,
TNFRSF6B, TOR3A, HSPA6, MRC2, TTLL6, PLEKHA8, TMEM132E, ACOT11, PDCD11, PTH1R, COPS2, AKAP11, ZNF404, ITPR3, OLFM1, RPF2, PTPN21, CTSL, CLN3, DCBLD1, DPYSL5, CBLC, TMEM132A, SCAPER, RPL24,
PMS2, TRPV6, ARFGEF3, CSPG4, VPS41, MYO7B, OR6K6, DDR1, IL12RB1, FOXI1, ICAM5, RBBP5, RALGAPA2, MRPL20, DDX56, TEX15, OR2K2, LRRC27, PDE4DIP, ARFGAP2, PIGN, TEKT3, UGT1A10, CAP2, RTBDN,
OR2C1, ATP7B, VCAM1, PRSS53, UBQLN3, CRKL, CNOT12, PATZ1, SUSD2, PCDHB1, MRPS27, TERF2, KAT2A, PPIH, AIRE, ABTB1, STEAP2, CLSTN1, CAPN2, EME1, DIS3L, RBP3, ZNF582, DDX53, APBA3,
CAPN8, ACP2, SLC4A11, AP3M1, PLCB3, HES4, OR4C12, PLEKHG4, KDM6B, MYO6, EREG, TM7SF3, PLA2G4C, ZNF653, ZNF44, NFIA, PGM5, PCDHB11, XRCC4, PEAR1, RTL8B, PAPOLA, ZNF835, RFPL3, NPY4R,
CLASP2, BRCA2, RAPGEF6, NTNG2, CCT6A, SNCAIP, TJP2, ANK2, OR2A2, ENPEP, GPR158, IKZF1, ATP2A3, PRR12, TLE5, LIMA1, HLA-DQB1, GK2, PCDHGA1, SYDE2, PVR, DNAH2, TBCD, SH3BP4, PAPPA2,
WDHD1, FBXO43, GIMAP6, AK2, KIF19, ELOVL6, WNT9B, SMG9, HERC2, LRATD2, PIK3R3, SOX4, GCOM1, RPP21, STOML1, SELENBP1, PTPN9, MAST4, SCAF11, BID, MSX2, RSPH1, PRMT1, ONECUT2, CDHR5,
RIT1, GLI4, SIPA1L2, OR2A12, SDCCAG8, SZT2, CNTNAP2, CCDC88C, SACK1E, ITGAE, SLC22A16, PLEKHM2, ANKMY2, GABRQ, KRT86, TEX10, OR2T2, PGC, IFFO1, MARK3, CELF4, GPLD1, MAML1, ZBTB8B, PPP1R15B,
EPAS1, HTR2C, FGF20, ALG12, SIGLEC8, SLC4A8, ZNF300, PXDNL, HGSNAT, TRH, GTPBP1, CCNE1, GEM, ARID4B, SLCO1B3, PCMTD2, PEAK1, KMT2E, TAT, POLD1, STX1B, EPHA10, CRYL1, LEPROT, TEKT5,
PYROXD1, MPO, POGK, STAG3, VCAN, SLC38A10, ADRA1B, ARAP3, PLEKHA4, IRAG2, MYOM3, MRPS33, GPSM1, SVIL, UBTF, BMP15, CTC1, CLCA4, POC1A, UBN1, FAM193A, CENPF, KLHL25, CD177, FGD2,
USP14, NUDT14, NUP205, ATP8B4, LIG3, SNTB2, MBOAT7, TMEM106C, BCAR3, NOD2, WDR81, TOMM20L, ARHGAP44, TUBA3D, ATRNL1, KRT28, TAS2R43, MRGPRF, PCDHB8, HEATR1, SART1, SATB2, TSPAN10, FAM149A, TRIM11,
OR4K2, DUOX2, PLD4, STRA6, ADA2, RUSC1, RAB11FIP4, FLT4, SNX29, MAGEC2, EFCAB5, GBA1, ZC3H11A, ABCD2, NMT1, KPRP, ZNF324B, ZC3H18, FEM1A, SSTR5, COX18, NXPE2, ASTN2, ANKLE1, TCF25,
GPR149, TRPM7, CCDC106, PDS5B, DCAF15, GOLGA3, GALC, WDR35, ANO9, DEAF1, FBXL5, CDK5RAP2, ATOSA, CNTNAP4, PPEF2, TRIM58, CRYBG1, TOM1, DNAH6, ZMIZ1, FRMD4A, KBTBD2, SLC24A4, MC5R, TMEM177,
FBXL16, EIF6, TRMT2B, KIAA0586, PCDHA2, TBCA, SLFNL1, UCHL5, CDH8, NEIL3, CCDC148, HMCN1, ADAM7, FZR1, BTN2A1, MEPCE, CTNND2, GRIN2D, TBC1D1, OTOG, PSEN2, CFAP52, SPAG17, GDF3, SLC1A6,
WDR5B, TIMM8B, GUCY2C, HS3ST4, HDAC5, PHF2, SLC25A13, NRIP3, BEND2, MAML2, RASL10A, CD1C, ATP8B3, SELE, NWD1, KIF20B, SESN2, SULT1A1, LENG1, NPAT, ITGA9, ZNF496, KDM5C, WNK2, NEUROD1,
EPC2, CNKSR2, DOCK3, CTAGE4, ATP8A2, FOXO3, TLR1, ASXL3, SHANK2, RPS13, MSC, NPVF, DDX5, RHPN1, ACTL6B, CCDC157, KAT14, RASEF, FIGNL1, PLXNB2, ETS1, NID2, BCL6B, PLEKHB2, FGF4,
NECTIN3, BRAF, CNTD1, B4GALNT4, FBXO11, BEST3, ZFHX2, DARS2, NOMO1, KIAA1614, HNRNPCL1, SEMA6D, BTG2, WNT2B, PRDM16, ZNF517, CYP4F11, SLC45A4, ATXN1, DICER1, OR2Y1, HTT, ABI2, PKD1L1, MAGED1,
MRPS2, DMBT1, CYP2J2, AGFG1, BCL11A, SLC7A10, ZNF213, SACK1C, ZNF740, CCDC22, GNB4, FAM47B, RBM14, PLEKHH1, C1QTNF8, CENPP, RYR3, PALM2AKAP2, CLMN, GLCCI1, RIC1, FAM186B, SASH3, LUZP1, ZSCAN16,
BMP1, VWA3A, TMLHE, PLCD3, FOXG1, CTBP2, ENHO, AHSG, PLEKHH3, KRT85, LHX8, NPHP3, SIPA1L1, DOP1B, AGO2, MAP7D3, CSF2RB, ANKAR, HSD3B2, HRG, TAS1R2, ATXN7L3, LRP5, LPAR5, GPC5,
HMGA2, UGT3A1, HECW2, FUT8, PRRC2C, CDK20, SLC7A2, ZNF85, MACF1, FSIP2, CPNE5, PHLDA1, NFIX, ZCCHC2, ZNF777, PLS1, CRB1, TSG101, SLC18A2, PDE1C, IRF3, PLCH2, CAPN9, GRIN2B, SERPINA11,
IGF2BP2, PCDHAC2, ADAMTS18, ORMDL3, LTBR, NAPEPLD, ICAM2, ASPH, FOXO1, RO60, SPON1, IGFBP5, DKK1, GLRX3, TPRG1, CD99L2, MRPL22, ZYG11A, ATPAF2, USP1, RFC5, PCDHGA5, AGBL2, SLF1, PHTF2,
ADAM21, B4GALT5, KLF17, CCDC110, SERPINB10, DPP8, PI4K2A, RAD54B, NXNL2, TMEM132C, KIR2DL1, TUT7, LRRC10, TET2, ADORA2B, TMEM101, SACK1B, NUTM2B, GPRIN3, EDC4, MYH9, ZNF283, HELB, VAT1L, GPR75,
COPS9, ZNF296, LRP10, KBTBD8, SLX4, HSPA12B, CLNK, ANKRD36, SNX8, MARCHF4, MICAL2, OTOR, HBP1, FAM178B, E2F3, CHST6, SLC22A14, THOP1, ADCY7, GPR17, CASZ1, CCDC57, PM20D1, IL17REL, GJA8,
EDARADD, KRT20, RDX, ARID1B, WDR75, KTI12, LPCAT2, DLGAP2, TRIM51, DOCK4, LRRK2, KRT17P1, EIF5B, SP2, CDH15, STAG2, RAI14, RIMBP2, PPP1R13B, AHCYL1, GFRA4, ZNF141, SEL1L2, IQGAP2, MYH10,
GNL3, ITIH6, KIAA0930, ENTPD6, AFF3, ASH1L, SFTPB, ELMO3, SFMBT2, PCNX1, VPS45, CNDP1, DLAT, VPS18, ITGA2B, OR3A3, ARHGDIG, BCL2L12, CEP152, SLC2A10, TECPR2, SLC25A41, ZIC4, CAPRIN2, MGRN1,
SIM1, DAAM1, PLCB1
